Gene set: PMC6358786 F4
Species: Homo sapiens
Database: Enrichr library PFOCR Pathways 2023
Study: PMC6358786
Set type: genes read from a pathway figure of a published paper
Resource: https://pfocr.wikipathways.org/

Genes (13):
AKT1, ATM, CDK4, CDK6, CDKN1B, CEND1, GSK3B, PDK1, PDPK1, PIK3CA, PIK3CB, PTEN, SDK2
